Organism: Homo sapiens
Source: Alliance of Genome Resources disease annotations
Evidence codes: IAGP association of genotype and phenotype; IEA electronic annotation

Associated genes (1):
- CACNA1F (calcium voltage-gated channel subunit alpha1 F): implicated via orthology, IEA based on Cacna1f (Mmu) | implicated, IAGP

Disease: congenital stationary night blindness 2A
A congenital stationary night blindness that has material basis in mutation in the CACNA1F gene on chromosome Xp11.23.
Identifier: DOID:0110871
Synonyms: congenital stationary night blindness 2A, X-linked; congenital stationary night blindness, type 2; congenital stationary night blindness type 2A; CSNB2; CSNB2A; CSNB, incomplete, X-linked
Parent terms: is a congenital stationary night blindness; is a X-linked recessive disease
